Gene set: GOBP_POSITIVE_REGULATION_OF_PHAGOCYTOSIS
Species: Homo sapiens
Database: MSigDB 2026.2.Hs, GO biological process
Description: positive regulation of phagocytosis
Exact source: GO:0050766

Members (76):
SFTPD APPL2 FPR2 TREM2 CD47 COLEC10 RAP1A CFB AZU1 APOA2 PLA2G5 MASP2 SPACA3 STAP1 SIRPB1 FCGR2A FCN2 CFP IL15RA C2 RAB27A IL15 SOD1 CLEC7A NCKAP1L
CYBA MIR20A MERTK C4A ITGA2 AHSG IFNG STAT3 CD5L FCGR1BP FCN3 PTPRJ GAS6 PYCARD ARAP1 FCGR2C CCL2 MIR17 PRKACA BTK FCGR1A SIRPA GATA2 MASP1 TUB
C3 IL2RG IL2RB DOCK2 CALR LMAN2 PTPRC MIR183 MYO18A FCN1 PLCG2 CD300LF APOA1 SIRPG CAMK1D COLEC11 ABCA7 TULP1 F2RL1 C4B SLC11A1 ANO6 LYAR RAB31 MBL2
FCGR2B
